Organism: Caenorhabditis elegans
Source: Gene Ontology annotations
Aspect: biological process
Evidence codes: IEA electronic annotation

Genes annotated directly (1):
- ptps-1 (Putative 6-pyruvoyl tetrahydrobiopterin synthase): involved in, IEA

Further genes annotated to more specific terms (10):
cat-4, dao-3, dhfr-1, F25B5.6, K07E3.4, mel-32, mthf-1, pcbd-1, qdpr-1, Y106G6E.4

GO term: pteridine-containing compound biosynthetic process
The chemical reactions and pathways resulting in the formation of any compound containing pteridine (pyrazino(2,3-dipyrimidine)), e.g. pteroic acid, xanthopterin and folic acid.
Identifier: GO:0042559
Synonyms: pteridine and derivative biosynthesis; pteridine and derivative biosynthetic process; pteridine-containing compound anabolism; pteridine-containing compound biosynthesis; pteridine-containing compound formation; pteridine-containing compound synthesis
Parent terms: is a biosynthetic process; is a pteridine-containing compound metabolic process
Child terms with annotated genes: tetrahydrobiopterin biosynthetic process (4); folic acid-containing compound biosynthetic process (8)
